Gene set: MP:0000709 enlarged thymus
Species: Mus musculus
Database: Enrichr library MGI Mammalian Phenotype 2017
Set type: genes associated with a phenotype

Genes (29):
Tcf3 Slc24a4 Adrm1 Nfatc2 Terb1 Cdk6 Tnfrsf8 Tbata Pip Skida1 Inpp5d Runx2 Pten Errfi1 E2f1 Rnasel Ets1 Ptpn22 Gsdma3 Fas HLA-DQA1 TNFRSF10A Mogs Ikzf1 Asah1
Ung Trgj2 Fasl Pold1
